# trigeminal neuralgia

Organism: Drosophila melanogaster
Source: Alliance of Genome Resources disease annotations
Evidence codes: IEA electronic annotation

A syndrome characterized by recurrent episodes of excruciating pain lasting several seconds or longer in the sensory distribution of the TRIGEMINAL NERVE. Pain may be initiated by stimulation of trigger points on the face, lips, or gums or by movement of facial muscles or chewing. Associated conditions include MULTIPLE SCLEROSIS, vascular anomalies, ANEURYSMS, and neoplasms. (Adams et al., Principles of Neurology, 6th ed, p187)

Associated genes (3):
- Cdk5 (Cyclin-dependent kinase 5): implicated via orthology, IEA based on Cdk5 (Rno)
- Cdk5alpha (Cdk5 activator-like protein): marker via orthology, IEA based on Cdk5r1 (Rno)
- CG8916 (uncharacterized protein): implicated via orthology, IEA based on Gabrg1 (Mmu)

Identifier: DOID:12098
Synonyms: epileptiform neuralgia; epileptiform neuralgias; Fothergill disease; Idiopathic Trigeminal Neuralgia; idiopathic trigeminal neuralgias; Secondary Trigeminal Neuralgia
Parent terms: is a syndrome; is a trigeminal nerve disease
